3-oxoadipate enol-lactonase activity
Pseudomonas aeruginosa PAO1, Gene Ontology annotations

Catalysis of the reaction: 3-oxoadipate enol-lactone + H2O = 3-oxoadipate.

Identifier: GO:0047570
Parent terms: is a carboxylic ester hydrolase activity
Aspect: molecular function
Evidence codes: IEA electronic annotation

Genes annotated directly (2):
- PA0480 (3-oxoadipate enol-lactonase): enables, IEA
- pcaD (3-oxoadipate enol-lactonase): enables, IEA
